Phenotype: decreased liver tumor incidence
Species: Mus musculus
Database: Mouse Genome Informatics, Mammalian Phenotype annotations of single-gene genotypes
Description: less than the expected number of neoplams in the liver, usually in the form of a distinct mass, in a specific population in a given time period
Identifier: MP:0010266
Synonyms: decreased liver tumour incidence; decreased susceptibility to liver neoplasm; decreased susceptibility to liver tumor; decreased susceptibility to liver tumour; increased resistance to liver neoplasm; increased resistance to liver tumor
Parent terms: is a abnormal liver morphology; is a decreased hepatobiliary system tumor incidence
Child terms with annotated genes: decreased hepatoma incidence (1)

Genes whose perturbation gives this phenotype (5):
- Tlr2 (toll-like receptor 2): Tlr2<tm1Aki>/Tlr2<tm1Aki> PMID:19122641
- Myd88 (myeloid differentiation primary response gene 88): Myd88<tm1Aki>/Myd88<tm1Aki> PMID:16204620
- Pold4 (polymerase (DNA-directed), delta 4): Pold4<em1Zzho>/Pold4<em1Zzho> PMID:36356905
- Mtdh (metadherin): Mtdh<tm1.2Dsar>/Mtdh<tm1.2Dsar> PMID:25193383
- Tert (telomerase reverse transcriptase): Tert<tm1Rdp>/Tert<tm1Rdp> PMID:16651430

Further genes annotated to more specific terms (1):
- Ccng1 (cyclin G1)
